Organism: Homo sapiens
Source: Harmonizome dataset Pathway Commons Protein-Protein Interactions
Set type: interacting protein
Association: protein-protein associations from low-throughput or high-throughput protein-protein interaction data
Measurement: association by data aggregation

Genes (1999):
AAK1 AAMP ABCA1 ABCA9 ABCB1 ABCB10 ABCD3 ABCF1 ABCF3 ABI1 ABO ABR ABRA ACACA ACACB ACAP2 ACAT1 ACBD5 ACOT8 ACOX1 ACSF2 ACSL1 ACSL3 ACSL4 ACTA2
ACTB ACTBL2 ACTC1 ACTG1 ACTL6A ACTN1 ACTN4 ACTR1A ACTR2 ADAMTS20 ADNP ADRM1 AFG2A AFG3L2 AGGF1 AGK AGL AGO1 AGO2 AGPAT1 AGPS AGRN AHCY AHNAK AHNAK2
AHSA1 AIFM1 AIFM2 AIMP1 AIMP2 AJAP1 AKAP12 AKAP8 AKAP8L ALB ALDH1B1 ALDH3A2 ALPK3 ALYREF AMBRA1 AMPD1 ANAPC1 ANAPC2 ANAPC7 ANK2 ANKFY1 ANKHD1 ANKRD13A ANKRD17 ANLN
ANP32A ANXA1 ANXA11 ANXA2 ANXA6 ANXA7 ANXA9 AP1B1 AP1S1 AP2A1 AP2A2 AP2B1 AP2M1 AP3B1 AP3D1 AP3M1 AP3S1 AP4B1 APMAP APOB APPL2 ARAF ARAP3 ARB2A ARCN1
ARF1 ARF5 ARF6 ARFGAP1 ARFGEF1 ARFGEF2 ARFIP1 ARFRP1 ARG1 ARGLU1 ARHGAP1 ARHGAP17 ARHGAP18 ARHGAP8 ARHGEF1 ARHGEF10L ARHGEF2 ARHGEF26 ARHGEF7 ARID1A ARID4B ARID5B ARL15 ARL2 ARL5A
ARL6IP1 ARL8B ASAH1 ATAD3A ATAD3B ATG16L1 ATG3 ATG4B ATG7 ATM ATP1A1 ATP1B3 ATP2A2 ATP2B4 ATP5F1A ATP5F1B ATP5F1C ATP5PB ATP5PO ATP6V0C ATP6V1A ATP6V1B2 ATP6V1C2 ATP6V1D ATP6V1E1
ATP6V1G2 ATP6V1H ATR AUP1 AURKA AURKB AZGP1 AZI2 B3GNT1 BAG4 BAHCC1 BAIAP2 BAZ1A BCAP31 BCAS2 BCL2L2-PABPN1 BCLAF1 BICD2 BICRA BID BIN1 BLOC1S1 BLOC1S2 BLOC1S4 BMP2K
BNIP1 BPTF BRD10 BRD2 BRD4 BRD7 BRD8 BRWD1 BTAF1 BUB1 BUB1B BUB3 BZW1 C18orf32 C1QBP C4A CAB39 CACNA1G CAD CALCOCO2 CALD1 CALM1 CALR CAMK1D CAMK2D
CAMK2G CAMKK2 CAND1 CANX CAPG CAPRIN1 CAPZA1 CAPZB CARD10 CARM1 CASK CAT CAVIN1 CAVIN3 CBFB CCDC47 CCM2L CCNB1 CCNC CCNT1 CCT2 CCT3 CCT4 CCT5 CCT6A
CCT7 CCT8 CD44 CD46 CD81 CD9 CDC16 CDC20 CDC23 CDC26 CDC27 CDC42 CDC42BPB CDC42BPG CDC42EP1 CDC42SE2 CDC5L CDC73 CDIPT CDK1 CDK11A CDK19 CDK3 CDK5 CDK5RAP2
CDK9 CDKN2AIP CDSN CDV3 CENPV CEP170 CEP55 CERS1 CFAP91 CFL1 CHAF1B CHD1L CHD8 CHEK1 CHERP CHLSN CHMP2A CHMP4B CHMP6 CHP1 CHTOP CIB1 CIP2A CISD2 CIZ1
CKAP4 CKAP5 CKB CLASP1 CLASP2 CLCC1 CLCN7 CLDN3 CLEC11A CLINT1 CLN5 CLPB CLPTM1 CLPX CLSTN1 CLTA CLTC CLTCL1 CNN2 CNOT1 CNOT10 CNOT11 CNOT12 CNOT3 CNOT4
CNTN5 COG3 COG4 COG5 COL8A1 COMT COPA COPB1 COPB2 COPE COPG1 COPG2 COPS2 COPS3 COPS4 COPS5 COPS6 COPS8 COPZ1 CORO1C CPAP CPLX1 CPNE1 CPSF2 CPSF3
CPSF6 CPSF7 CREB3L2 CROCC CSE1L CSF1 CSK CSMD2 CSNK1D CSNK2A1 CSNK2A2 CSTA CSTF1 CSTF3 CTBP1 CTNNA1 CTNND1 CTPS1 CTR9 CTSA CTTNBP2NL CUL1 CUL3 CUL4A CUL9
CUX1 CWC15 CYB5R3 CYBA CYP2U1 CYP51A1 DACT1 DAP3 DARS1 DAZAP1 DCAF1 DCAF11 DCAF7 DCAF8 DCD DCTN1 DCTN2 DDA1 DDB1 DDOST DDR1 DDX1 DDX17 DDX19A DDX19B
DDX20 DDX21 DDX24 DDX39A DDX39B DDX3X DDX41 DDX42 DDX47 DDX5 DDX51 DDX6 DEFA1 DENND3 DENND6B DEPDC7 DGAT2L7P DGKQ DHCR7 DHRS7 DHRS7B DHX15 DHX30 DHX36 DHX58
DHX9 DIAPH1 DIDO1 DIP2B DIRAS2 DLAT DLST DMAP1 DNAH8 DNAJA1 DNAJA2 DNAJB12 DNAJC10 DNAJC13 DNM1L DNM2 DOCK1 DOCK5 DOCK8 DOK1 DOK7 DOP1B DPF2 DPM1 DPY19L1
DPY19L3 DRG1 DSC1 DSG1 DSG4 DSP DST DTNBP1 DTYMK DUSP15 DUSP3 DUT DYNC1H1 DYNC1I1 DYNC1I2 DYNC1LI2 DYNC2I1 DYNC2I2 DYNLL1 DYNLL2 DYNLRB1 DYNLT1 DYNLT3 E2F1 EBNA1BP2
ECPAS ECSIT ECT2 EDC4 EEA1 EEF1A1 EEF1A2 EEF1B2 EEF1D EEF1G EEF2 EFTUD2 EGFR EHD1 EHD4 EHHADH EHMT1 EIF2AK2 EIF2B4 EIF2D EIF2S3 EIF3A EIF3B EIF3C EIF3D
EIF3E EIF3F EIF3G EIF3H EIF3I EIF3L EIF4A1 EIF4A2 EIF4A3 EIF4G1 EIF4G2 EIF5B ELAVL1 ELF2 ELFN1 ELMO3 ELP1 EMD EML3 EML4 ENAH ENO1 ENO2 EP400 EPB41L2
EPB41L3 EPB41L5 EPC1 EPHB2 EPHX1 EPPK1 EPRS1 EPS8L2 ERAL1 ERBB3 ERBIN ERCC1 ERCC6L ERGIC1 ERGIC2 ERLIN2 ERP44 ESYT1 ESYT2 ETF1 ETV3 ETV6 EWSR1 EXOC1 EXOC2
EXOC3 EXOC4 EXOC5 EXOC6 EXOC7 EXOC8 EXOSC1 EXOSC10 EXOSC3 EXPH5 EZR FAF1 FAF2 FAM117B FAM120A FAM91A1 FANCD2 FANCI FANCM FAR1 FASN FASTKD1 FAU FBXO22 FBXO30
FBXO38 FDFT1 FEN1 FER FERMT1 FERMT3 FGD3 FGD4 FHOD1 FIG4 FLG FLG2 FLII FLNA FLNB FLNC FN1 FNBP1L FOLR1 FOSL2 FOXC2 FOXK1 FOXK2 FRMD6 FRMPD4
FTO FTSJ3 FUS FYCO1 FZD10 FZR1 G3BP1 G3BP2 GABARAP GABARAPL2 GABRR1 GADD45GIP1 GAK GALC GANAB GAPDH GAPVD1 GARS1 GATAD2A GBA1 GBF1 GCN1 GDI2 GDPD1 GEMIN2
GEMIN4 GEMIN5 GEMIN6 GEMIN7 GET4 GFAP GFPT1 GGH GLCCI1 GLO1 GLUD1 GM2A GMPS GNA11 GNAQ GNAS GNB3 GNL3 GNPAT GOLGA2 GOLGA7 GOLGB1 GOLIM4 GOLPH3 GOLPH3L
GOLT1B GOPC GOSR1 GOSR2 GPAT4 GPC6 GPHN GPI GPR158 GPRC5A GPS1 GPS2 GRTP1 GRWD1 GSDME GSK3A GSK3B GSN GSTP1 GTF2I GTF3C2 GTF3C3 GTF3C4 GTF3C5 GTPBP1
GTPBP4 GUCY2F GULP1 GYS1 H1-1 H1-10 H1-2 H2AC4 H2AZ1 H2BC13 H2BC14 H2BC21 H3-3A H4C6 HACD3 HADHA HADHB HAT1 HAUS1 HAUS3 HAUS7 HAX1 HBS1L HCFC2 HDAC1
HDAC2 HDAC6 HDLBP HEATR1 HEBP1 HECTD1 HELLS HERC2 HGS HIC2 HIP1 HIP1R HIRA HK1 HLA-A HLA-B HLA-C HLTF HM13 HMGB1 HMMR HNF4A HNRNPA0 HNRNPA1 HNRNPA2B1
HNRNPA3 HNRNPAB HNRNPC HNRNPCL1 HNRNPD HNRNPDL HNRNPF HNRNPH1 HNRNPH2 HNRNPH3 HNRNPK HNRNPL HNRNPM HNRNPR HNRNPU HNRNPUL1 HNRNPUL2 HOOK1 HOOK2 HOXA10 HOXB5 HRNR HSD17B10 HSD17B12 HSD17B4
HSP90AA1 HSP90AA2P HSP90AB1 HSP90AB2P HSP90B1 HSPA12A HSPA1B HSPA1L HSPA4 HSPA4L HSPA5 HSPA6 HSPA7 HSPA8 HSPA9 HSPB1 HSPD1 HSPE1 HSPH1 HTATSF1 HTT HUWE1 HYOU1 IARS1 IDS
IFFO2 IFIT5 IGF2BP1 IGF2BP2 IGF2BP3 IKBKE IKBKG IL16 IL1B ILF2 ILF3 ILK IMMT IMPDH2 INSM1 INTS1 INTS3 INTS6 INTS8 IPO5 IPO7 IPO8 IPO9 IQGAP1 IQGAP2
IQSEC1 IRF9 IRGQ IST1 ITGA2 ITGA3 ITGA6 ITGAL ITGB1 ITGB4 ITPK1 JAK1 JUN JUP KALRN KANK1 KANK2 KANSL1 KARS1 KCNG3 KCNH2 KDM1A KEAP1 KHDRBS1 KHSRP
KIAA0319 KIF11 KIF12 KIF20B KIF21A KIF2C KIF4A KIF5B KLB KLC1 KLC2 KLC4 KLF10 KLHDC2 KLHL12 KMT2A KNL1 KNSTRN KNTC1 KPNA2 KPNB1 KRT1 KRT10 KRT13 KRT14
KRT15 KRT16 KRT17 KRT18 KRT19 KRT2 KRT24 KRT3 KRT31 KRT33B KRT35 KRT4 KRT5 KRT6A KRT6B KRT6C KRT7 KRT71 KRT73 KRT75 KRT76 KRT77 KRT78 KRT8 KRT80
KRT82 KRT85 KRT9 KTN1 KYAT3 LAMB2 LAMP1 LAMP2 LAMTOR3 LANCL1 LARP1 LARP4B LARS1 LAS1L LBX2 LCN12 LDHA LEMD3 LENG9 LETM1 LGALS1 LGALS3BP LGALS7B LIMA1 LIMS1
LIN7A LIN7C LMAN2 LMBR1 LMNA LMO7 LOX LPCAT1 LRBA LRP1B LRPPRC LRRC1 LRRC15 LRRC40 LRRC47 LRRC57 LRRC59 LRRFIP1 LRWD1 LSG1 LTF LUC7L2 LUZP1 LYAR LYN
LYZ MACF1 MAD1L1 MAD2L1 MAGEB10 MAGED2 MAGEE2 MAGI1 MAP1A MAP1B MAP1LC3B MAP1S MAP2K2 MAP2K3 MAP2K4 MAP2K7 MAP3K1 MAP3K11 MAP3K5 MAP3K7 MAP4 MAP7 MAP7D1 MAPK1 MAPK13
MAPK14 MAPK3 MAPK8 MAPKAPK2 MARCKSL1 MARK1 MARK2 MARK3 MARK4 MARS1 MAST4 MASTL MATN4 MATR3 MAX MCCC2 MCF2L2 MCM2 MCM3 MCM4 MCTP2 MDH2 MDN1 MED12 MED12L
MED13 MED13L MED14 MED15 MED16 MED17 MED20 MED23 MED24 MED25 MED26 MED27 MED29 MED4 MED8 MED9 MELK MET MFHAS1 MIB1 MIDEAS MIF MLEC MMP2 MOB1B
MOB4 MOGS MON2 MORC3 MOSPD2 MOV10 MPO MPP2 MRE11 MRGBP MRPL14 MRTFA MSH2 MSH6 MSN MTA2 MTA3 MTCH2 MTDH MTOR MTPAP MTPN MTREX MTRF1 MTX1
MUC3A MUC5AC MVB12A MVP MX1 MYBBP1A MYC MYH14 MYH9 MYL12A MYL6 MYL6B MYO15B MYO18A MYO1D MYO6 MYOF NAA15 NAAA NACA NACC1 NAGLU NAIP NAP1L1 NAP1L4
NAPA NAPG NAT10 NAV3 NBN NBR1 NCAPD2 NCAPG NCAPH NCBP1 NCLN NCOR1 NCOR2 NCSTN NDC80 NDUFS2 NDUFS3 NDUFS8 NEDD1 NEDD4 NEDD4L NEK6 NEK9 NELFB NEU1
NF1 NF2 NFIL3 NFKB1 NFKB2 NIBAN2 NIP7 NIPBL NIPSNAP1 NIPSNAP2 NKIRAS2 NLRX1 NOC3L NOM1 NOMO1 NOMO2 NONO NOP2 NOP58 NPC1L1 NPM1 NPR1 NPTX2 NQO2 NRAS
NRDC NRF1 NRG1 NSDHL NSF NSUN2 NSUN5 NUAK1 NUCLEOLIN NUDC NUDT1 NUDT21 NUF2 NUMA1 NUP107 NUP155 NUP205 NUP210 NUP85 NUP88 NUP93 NUP98 OBSCN OPHN1 ORC2
ORC3 OSBP OSBPL11 OSBPL3 OSBPL8 OTUD4 OXSR1 P4HB PABPC1 PABPC4 PABPN1 PACS1 PACSIN2 PADI2 PAICS PAIP2 PAK4 PALD1 PARP1 PARVA PARVB PCBP1 PCBP2 PCMT1 PCNA
PCNT PCTP PCYOX1 PDCD10 PDCD4 PDCD6 PDHA2 PDHB PDIA3 PDIA4 PDIA6 PDLIM4 PDLIM7 PDPK1 PDS5A PDS5B PDXK PDZD8 PEBP1 PEF1 PELO PFDN2 PFKM PFKP PFN1
PFN2 PGAM5 PGD PGRMC1 PGRMC2 PHB1 PHB2 PHF20 PHF6 PHGDH PHLDA2 PHLDA3 PICALM PICK1 PIGK PIGR PIK3R1 PIK3R4 PIKFYVE PIM1 PIP PITPNA PITPNM1 PITX2 PKM
PKN1 PKN2 PKP1 PLA2G4A PLEC PLEK2 PLEKHA1 PLEKHF2 PLEKHH1 PLIN3 PLK1 PLOD1 PLOD2 PLOD3 PLRG1 PLXNB2 PMF1 PML PNN POLD1 POLG POLR1A POLR1C POLR2A POLR2B
POLR2E POLR3A POLR3D POLR3E POP4 PPA2 PPFIA1 PPIA PPIP5K2 PPL PPM1B PPM1D PPP1CA PPP1CC PPP1R12A PPP2CA PPP2CB PPP2R1A PPP2R1B PPP2R2A PPP2R3B PPP3CB PPP6C PPT1 PRCC
PRDX1 PRDX2 PRDX3 PRDX4 PRDX6 PREX2 PRG4 PRKAA1 PRKAA2 PRKAB1 PRKAB2 PRKACA PRKAG1 PRKAG2 PRKAR1B PRKAR2A PRKCA PRKCD PRKCI PRKCSH PRKDC PRMT1 PRP4K PRPF19 PRPF3
PRPF38B PRPF4 PRPF6 PRPF8 PRPH PRR11 PRRC1 PRRC2A PSAP PSEN1 PSMA2 PSMA3 PSMA4 PSMA6 PSMA7 PSMB1 PSMB4 PSMC1 PSMC2 PSMC3 PSMC4 PSMC5 PSMC6 PSMD1 PSMD11
PSMD12 PSMD13 PSMD2 PSMD3 PSMD4 PSMD8 PSME3 PSPC1 PSTPIP2 PTBP1 PTBP2 PTBP3 PTGES2 PTGFRN PTK2 PTK2B PTOV1 PTP4A1 PTPN1 PTPN6 PTPN9 PUF60 PUM1 PURA PWP1
PYCR2 PYGL QARS QPCTL RAB11A RAB11FIP5 RAB13 RAB14 RAB18 RAB1A RAB1B RAB20 RAB21 RAB25 RAB2A RAB35 RAB3GAP2 RAB43 RAB4A RAB5A RAB5B RAB5C RAB6A RAB7A RAB8A
RAB9A RABL2A RABL6 RAC1 RAC2 RACGAP1 RACK1 RAD18 RAD23B RAD50 RAE1 RAG1 RAI14 RALA RALB RALGAPA1 RALY RAN RANBP1 RANBP2 RANBP6 RANGAP1 RAP1A RAP1GDS1 RAP2B
RARS1 RASSF5 RAVER1 RB1 RBBP4 RBBP5 RBBP7 RBFA RBFOX2 RBM10 RBM17 RBM28 RBM34 RBM39 RBM4 RBM45 RBM4B RBM7 RBMX RBMXL2 RBX1 RCBTB1 RCN2 RCOR1 RCOR3
RDH11 RDH13 RDX REPS1 RFC1 RFC2 RFC3 RFC4 RFC5 RFX1 RFX5 RFX7 RHEB RHOA RHOC RHOF RHOG RHOT1 RHOT2 RIC8A RIF1 RIMS2 RIN1 RINT1 RMND1
RNF130 RNF17 RNF32-DT RO60 ROCK1 ROCK2 RPL10 RPL10A RPL10L RPL11 RPL12 RPL13 RPL13A RPL14 RPL15 RPL17 RPL18 RPL18A RPL19 RPL21 RPL22 RPL23 RPL23A RPL24 RPL26L1
RPL27 RPL27A RPL28 RPL3 RPL30 RPL31 RPL34 RPL35A RPL36 RPL37A RPL38 RPL4 RPL5 RPL6 RPL7 RPL7A RPL8 RPLP0 RPLP1 RPLP2 RPN1 RPN2 RPP30 RPRD1B RPRD2
RPS10 RPS11 RPS12 RPS13 RPS14 RPS15A RPS16 RPS17 RPS18 RPS19 RPS2 RPS20 RPS21 RPS23 RPS24 RPS25 RPS26 RPS27 RPS27L RPS28 RPS29 RPS3 RPS3A RPS4X RPS5
RPS6 RPS6KA1 RPS6KA3 RPS6KA4 RPS6KA5 RPS6KA6 RPS6KB2 RPS7 RPS8 RPS9 RPSA RPTN RRAS RRAS2 RRBP1 RRM1 RRP1 RRP1B RSL1D1 RSU1 RTCB RTN4 RTRAF RUFY1 RUNX1
RUNX2 RUVBL1 RUVBL2 RXRB S100A8 S100A9 SACK1D SACK1H SACM1L SACS SAFB SAFB2 SAMD9L SAMHD1 SARNP SART1 SBNO2 SCAF8 SCAMP1 SCAMP2 SCAMP3 SCAMP4 SCARB2 SCCPDH SCFD1
SCFD2 SCO2 SCRIB SCYL1 SCYL2 SDF4 SDHA SEC11C SEC22B SEC23A SEC23B SEC24C SEC31A SEC61A1 SEC61B SEC61G SEH1L SEL1L SELENBP1 SENP3 SEPTIN10 SEPTIN11 SEPTIN2 SEPTIN7 SEPTIN8
SEPTIN9 SERBP1 SERPINB12 SERPINB3 SERPINH1 SETX SF3A1 SF3A2 SF3A3 SF3B1 SF3B2 SF3B3 SF3B4 SFI1 SFPQ SFT2D2 SGK3 SGO2 SGPL1 SH2D3A SH3BP1 SH3GL2 SH3GLB1 SH3GLB2 SH3RF1
SHANK2 SHC1 SHD SHE SHMT1 SHROOM3 SIGMAR1 SIK2 SIK3 SIN3A SIPA1L3 SKP1 SLC16A1 SLC25A10 SLC25A13 SLC25A3 SLC25A5 SLC25A6 SLC30A9 SLC3A2 SLC7A5 SLK SMAD2 SMAD4 SMARCA4
SMARCA5 SMARCAD1 SMARCB1 SMARCC1 SMARCC2 SMARCD1 SMARCE1 SMC1A SMC2 SMC3 SMC4 SMC6 SMCHD1 SMN2 SMTN SMYD4 SNAP23 SNAP29 SNAPC4 SNAPIN SNF8 SNRNP200 SNRNP27 SNRNP40 SNRNP70
SNRPA SNRPA1 SNRPB SNRPB2 SNRPC SNRPD1 SNRPD2 SNRPD3 SNRPE SNRPF SNRPG SNTB2 SNW1 SNX1 SNX12 SNX13 SNX14 SNX15 SNX17 SNX19 SNX2 SNX27 SNX3 SNX4 SNX5
SNX6 SNX7 SNX8 SNX9 SOD2 SPAG5 SPATA31H1 SPC25 SPEN SPR SPTAN1 SPTBN1 SPTLC1 SPTLC2 SQOR SQSTM1 SREK1 SRP14 SRP54 SRP68 SRP72 SRP9 SRPK1 SRPRB SRRM1
SRRM2 SRSF1 SRSF10 SRSF11 SRSF2 SRSF3 SRSF4 SRSF5 SRSF7 SSB SSBP1 SSR4 SSRP1 SSUH2 ST6GALNAC6 STAB1 STAG2 STAM STARD7 STAT1 STAT3 STAT5A STAT5B STAT6 STAU1
STBD1 STEAP3 STIP1 STK10 STK24 STK25 STK3 STK33 STK38 STK39 STK4 STOML2 STRAP STRBP STRIP1 STRN STRN3 STRN4 STT3A STT3B STX12 STX17 STX18 STX3 STX4
STX5 STX7 STXBP2 STXBP3 SUB1 SUCLA2 SUCLG1 SUCLG2 SUGT1 SUMO1 SUPT16H SURF4 SYK SYMPK SYNCRIP SYNE1 SYNJ2BP TAF1 TAF15 TAF2 TAF5L TAGLN2 TANC2 TANK TAOK1
TAOK3 TAP1 TAP2 TARDBP TBC1D1 TBC1D10B TBC1D15 TBC1D17 TBC1D2B TBC1D4 TBC1D9B TBCD TBK1 TBKBP1 TBL1XR1 TBL2 TCP1 TDG TELO2 TENM2 TEX2 TFG TFRC TGFBRAP1 TGM1
TGM3 THAP1 THOC2 THOC6 THRAP3 TIA1 TIAL1 TIMM50 TJP2 TKT TLK1 TLK2 TLN1 TLN2 TM9SF1 TM9SF4 TMC1 TMED1 TMED10 TMED2 TMED9 TMEM11 TMEM131L TMEM160 TMEM161A
TMOD3 TMPO TMPRSS11A TMX1 TNFAIP2 TNFAIP8 TNFRSF18 TNIK TNK1 TNK2 TNPO1 TNR TNRC6B TNS2 TOMM70 TOP1 TOR1AIP1 TP53BP1 TPD52 TPH1 TPP1 TPR TPX2 TRA2A TRABD2A
TRAFD1 TRAK1 TRAP1 TRAPPC3 TRAPPC4 TRAPPC5 TRIM21 TRIM28 TRIM45 TRIP13 TRMT1L TRPM1 TRPS1 TRRAP TRUB1 TSC1 TSG101 TSLIG3A TSR2 TTBK2 TTC19 TTI1 TTN TUBA1B TUBA1C
TUBA4A TUBB TUBB1 TUBB2A TUBB3 TUBB4B TUBB6 TUBG1 TUBGCP2 TUBGCP3 TUBGCP4 TUFM TULP3 TUT4 TWF1 TXLNA TXN TXNRD1 U2AF1 U2AF2 U2SURP UBA1 UBA5 UBA52 UBC
UBE2M UBE2N UBE2S UBE3C UBL4A UBN1 UBTF UCHL5 ULK3 UMPS UNC45A UNC80 UNC93B1 UNG UPF1 UPF2 UQCRFS1 URGCP USE1 USO1 USP10 USP24 USP36 USP39 USP48
USP9X UTRN VAC14 VAMP3 VAPA VAPB VASP VAT1 VCP VIM VPS11 VPS16 VPS18 VPS25 VPS26A VPS28 VPS29 VPS33A VPS33B VPS35 VPS36 VPS37B VPS39 VPS45 VPS4B
VPS51 VPS52 VRK1 VSIG8 VSNL1 VTA1 WASH2P WASHC2C WASHC3 WASHC4 WASHC5 WBP2 WDFY1 WDFY3 WDR18 WDR33 WDR48 WDR5 WDR62 WDR77 WIPF1 WLS WRNIP1 XKRX XPNPEP3
XPO1 XPO4 XPO5 XPO7 XPOT XRCC5 XRCC6 XRN2 XYLT1 YAE1 YAF2 YBEY YBX1 YBX3 YEATS4 YIF1A YKT6 YLPM1 YME1L1 YWHAB YWHAE YWHAG YWHAQ YWHAZ ZBTB18
ZBTB40 ZBTB7C ZC3H18 ZC3H7B ZC3HC1 ZFHX3 ZFPL1 ZFR ZMYM2 ZMYM3 ZMYM4 ZNF106 ZNF207 ZNF326 ZNF354B ZNF541 ZNF586 ZNF609 ZNF638 ZNF703 ZNF740 ZW10 ZWILCH ZZEF1

Set: DYNC1LI1
dynein, cytoplasmic 1, light intermediate chain 1.  (NCBI Entrez Gene Database, 51143)
Link: http://www.ncbi.nlm.nih.gov/gene/51143
